Relations of Homo sapiens ZNF197 in curated interaction databases, through Pathway Commons

ZNF197 interacts with APP (IntAct) [PMID 31413325, 35914814]; BCAP29 (IntAct/BioGRID) [PMID 30021884]; C2 (HPRD) [PMID 8175701]; CCDC136 (IntAct/BioGRID) [PMID 28514442, 33961781]; CSNK2A1 (HPRD) [PMID 8619999]; DISC1 (IntAct/BioGRID) [PMID 17043677, 31413325]; EPHA1 (IntAct) [PMID 31413325]; HIF1A (BioGRID) [PMID 12682018]; HSPB1 (IntAct/BioGRID) [PMID 25277244]; HUNK (IntAct) [PMID 35914814]; NDEL1 (IntAct/BioGRID) [PMID 17043677, 31413325]; PLK1 (HPRD) [PMID 11205743]; POMP (HPRD) [PMID 17948026]; PSMA1 (HPRD) [PMID 7811265, 12376572, 15225636, 15887188, 17948026]; PSMA2 (HPRD) [PMID 7811265, 12376572, 15225636, 15887188, 17948026]; PSMA3 (HPRD) [PMID 7811265, 12376572, 15225636, 15887188, 17948026]; PSMA5 (HPRD) [PMID 7811265, 12376572, 15225636, 15887188, 17948026]; PSMA6 (HPRD) [PMID 7811265, 15225636, 15887188, 17948026]; PSMA7 (HPRD) [PMID 7811265, 12376572, 15225636, 15887188, 17948026]; PSMB1 (HPRD) [PMID 7811265, 12376572, 15887188]; PSMB10 (HPRD) [PMID 15887188]; PSMB2 (HPRD) [PMID 7811265, 12376572, 15887188, 17948026]; PSMB3 (HPRD) [PMID 7811265, 12376572, 15887188, 17948026]; PSMB4 (HPRD) [PMID 7811265, 12376572, 15887188, 17948026]; PSMB5 (HPRD) [PMID 7811265, 12376572].
ZNF197 interacts with PSMB6 (HPRD) [PMID 7811265, 12376572, 15887188, 17948026]; PSMB7 (HPRD) [PMID 7811265, 12376572, 15887188]; PSMB8 (HPRD) [PMID 7811265, 15887188]; PSMB9 (HPRD) [PMID 7811265, 15887188]; RSPH1 (IntAct) [PMID 35914814]; SIRT7 (BioGRID) [PMID 26867678]; SPTAN1 (IntAct/BioGRID) [PMID 30021884]; TRIM25 (BioGRID) [PMID 29117863]; TRIM28 (BioGRID) [PMID 12682018]; VHL (BioGRID) [PMID 12682018]; ZNF232 (IntAct/BioGRID) [PMID 28514442, 33961781]; ZNF397 (IntAct/BioGRID) [PMID 26186194, 28514442, 33961781]; ZNF483 (IntAct/BioGRID) [PMID 28514442, 33961781]; ZNF689 (BioGRID) [PMID 33961781]; ZSCAN20 (IntAct/BioGRID) [PMID 26186194, 28514442, 33961781]; ZSCAN32 (IntAct/BioGRID) [PMID 26186194, 28514442, 33961781].